microRNA set: p53 binding (GO:0002039)
Species: Homo sapiens
Database: miEAA, GO Annotations indirect mature

microRNAs (1113):
hsa-let-7a-2-3p, hsa-let-7a-3p, hsa-let-7a-5p, hsa-let-7b-3p, hsa-let-7b-5p, hsa-let-7c-5p, hsa-let-7e-5p, hsa-let-7f-1-3p, hsa-let-7f-2-3p, hsa-let-7g-3p, hsa-miR-1-3p, hsa-miR-1-5p, hsa-miR-100-5p, hsa-miR-101-3p, hsa-miR-106a-3p, hsa-miR-106a-5p, hsa-miR-106b-3p, hsa-miR-106b-5p, hsa-miR-107, hsa-miR-10a-5p, hsa-miR-10b-5p, hsa-miR-1178-3p, hsa-miR-1180-3p, hsa-miR-1180-5p, hsa-miR-1185-1-3p,
hsa-miR-1185-2-3p, hsa-miR-1206, hsa-miR-1207-5p, hsa-miR-122-5p, hsa-miR-1225-3p, hsa-miR-1226-3p, hsa-miR-1227-3p, hsa-miR-1227-5p, hsa-miR-1228-3p, hsa-miR-1228-5p, hsa-miR-1229-3p, hsa-miR-1231, hsa-miR-1233-3p, hsa-miR-1233-5p, hsa-miR-1236-3p, hsa-miR-1237-5p, hsa-miR-124-3p, hsa-miR-1245a, hsa-miR-1246, hsa-miR-1247-3p, hsa-miR-1249-5p, hsa-miR-1250-3p, hsa-miR-1251-5p, hsa-miR-1252-3p, hsa-miR-1252-5p,
hsa-miR-1253, hsa-miR-1255a, hsa-miR-1255b-2-3p, hsa-miR-1255b-5p, hsa-miR-125a-3p, hsa-miR-125a-5p, hsa-miR-125b-1-3p, hsa-miR-125b-2-3p, hsa-miR-125b-5p, hsa-miR-126-3p, hsa-miR-1260a, hsa-miR-1260b, hsa-miR-1264, hsa-miR-1266-5p, hsa-miR-1267, hsa-miR-127-5p, hsa-miR-1270, hsa-miR-1272, hsa-miR-1273h-5p, hsa-miR-1276, hsa-miR-1277-5p, hsa-miR-1278, hsa-miR-128-3p, hsa-miR-1285-3p, hsa-miR-1289,
hsa-miR-129-1-3p, hsa-miR-129-5p, hsa-miR-1290, hsa-miR-1292-3p, hsa-miR-1294, hsa-miR-1295b-5p, hsa-miR-1296-3p, hsa-miR-1296-5p, hsa-miR-1297, hsa-miR-1298-3p, hsa-miR-1301-3p, hsa-miR-1301-5p, hsa-miR-1303, hsa-miR-1304-3p, hsa-miR-1305, hsa-miR-1306-5p, hsa-miR-1307-3p, hsa-miR-130a-3p, hsa-miR-130b-3p, hsa-miR-132-3p, hsa-miR-1322, hsa-miR-1324, hsa-miR-133a-3p, hsa-miR-133b, hsa-miR-134-5p,
hsa-miR-1343-5p, hsa-miR-137-3p, hsa-miR-138-1-3p, hsa-miR-138-5p, hsa-miR-139-5p, hsa-miR-140-3p, hsa-miR-142-3p, hsa-miR-142-5p, hsa-miR-143-3p, hsa-miR-143-5p, hsa-miR-145-5p, hsa-miR-146a-3p, hsa-miR-146a-5p, hsa-miR-149-3p, hsa-miR-149-5p, hsa-miR-150-3p, hsa-miR-150-5p, hsa-miR-151a-3p, hsa-miR-151a-5p, hsa-miR-153-5p, hsa-miR-1539, hsa-miR-155-3p, hsa-miR-155-5p, hsa-miR-15a-5p, hsa-miR-15b-5p,
hsa-miR-16-5p, hsa-miR-17-5p, hsa-miR-181a-5p, hsa-miR-181b-5p, hsa-miR-181c-5p, hsa-miR-181d-5p, hsa-miR-182-5p, hsa-miR-1827, hsa-miR-183-3p, hsa-miR-183-5p, hsa-miR-185-5p, hsa-miR-186-3p, hsa-miR-186-5p, hsa-miR-188-3p, hsa-miR-18a-5p, hsa-miR-18b-5p, hsa-miR-1908-5p, hsa-miR-1909-3p, hsa-miR-190a-3p, hsa-miR-1910-3p, hsa-miR-1910-5p, hsa-miR-1912-3p, hsa-miR-1915-3p, hsa-miR-1915-5p, hsa-miR-192-3p,
hsa-miR-192-5p, hsa-miR-193a-5p, hsa-miR-193b-3p, hsa-miR-194-3p, hsa-miR-195-5p, hsa-miR-196a-3p, hsa-miR-196a-5p, hsa-miR-197-3p, hsa-miR-1972, hsa-miR-198, hsa-miR-199a-3p, hsa-miR-199a-5p, hsa-miR-199b-5p, hsa-miR-19a-3p, hsa-miR-19b-3p, hsa-miR-200a-3p, hsa-miR-200c-3p, hsa-miR-200c-5p, hsa-miR-202-3p, hsa-miR-202-5p, hsa-miR-203a-3p, hsa-miR-204-5p, hsa-miR-205-3p, hsa-miR-205-5p, hsa-miR-2052,
hsa-miR-206, hsa-miR-208a-3p, hsa-miR-208a-5p, hsa-miR-208b-3p, hsa-miR-208b-5p, hsa-miR-20a-5p, hsa-miR-20b-3p, hsa-miR-20b-5p, hsa-miR-21-5p, hsa-miR-210-3p, hsa-miR-210-5p, hsa-miR-211-3p, hsa-miR-211-5p, hsa-miR-2110, hsa-miR-2113, hsa-miR-2115-5p, hsa-miR-2116-3p, hsa-miR-2117, hsa-miR-212-3p, hsa-miR-214-3p, hsa-miR-214-5p, hsa-miR-215-3p, hsa-miR-215-5p, hsa-miR-216a-3p, hsa-miR-216a-5p,
hsa-miR-217-5p, hsa-miR-218-5p, hsa-miR-219a-1-3p, hsa-miR-219b-3p, hsa-miR-219b-5p, hsa-miR-22-3p, hsa-miR-221-3p, hsa-miR-222-3p, hsa-miR-223-3p, hsa-miR-224-3p, hsa-miR-224-5p, hsa-miR-2355-5p, hsa-miR-23a-5p, hsa-miR-23b-3p, hsa-miR-23b-5p, hsa-miR-24-3p, hsa-miR-2467-3p, hsa-miR-2467-5p, hsa-miR-25-3p, hsa-miR-25-5p, hsa-miR-2681-5p, hsa-miR-2682-5p, hsa-miR-26a-1-3p, hsa-miR-26a-5p, hsa-miR-26b-3p,
hsa-miR-26b-5p, hsa-miR-27a-3p, hsa-miR-27b-3p, hsa-miR-27b-5p, hsa-miR-28-3p, hsa-miR-28-5p, hsa-miR-299-5p, hsa-miR-29a-3p, hsa-miR-29a-5p, hsa-miR-29b-3p, hsa-miR-29c-3p, hsa-miR-300, hsa-miR-301a-3p, hsa-miR-301b-3p, hsa-miR-302a-3p, hsa-miR-302a-5p, hsa-miR-302b-3p, hsa-miR-302c-3p, hsa-miR-302c-5p, hsa-miR-302d-3p, hsa-miR-302e, hsa-miR-302f, hsa-miR-3065-3p, hsa-miR-3065-5p, hsa-miR-3074-3p,
hsa-miR-30a-5p, hsa-miR-30b-3p, hsa-miR-30b-5p, hsa-miR-30c-1-3p, hsa-miR-30c-2-3p, hsa-miR-30c-5p, hsa-miR-30d-5p, hsa-miR-30e-5p, hsa-miR-3116, hsa-miR-3117-5p, hsa-miR-3118, hsa-miR-3119, hsa-miR-3120-5p, hsa-miR-3121-3p, hsa-miR-3122, hsa-miR-3124-3p, hsa-miR-3125, hsa-miR-3126-5p, hsa-miR-3128, hsa-miR-3130-5p, hsa-miR-3135b, hsa-miR-3136-5p, hsa-miR-3137, hsa-miR-3139, hsa-miR-3141,
hsa-miR-3143, hsa-miR-3145-5p, hsa-miR-3150a-3p, hsa-miR-3151-5p, hsa-miR-3153, hsa-miR-3156-3p, hsa-miR-3159, hsa-miR-3160-3p, hsa-miR-3160-5p, hsa-miR-3163, hsa-miR-3165, hsa-miR-3167, hsa-miR-3173-3p, hsa-miR-3174, hsa-miR-3175, hsa-miR-3178, hsa-miR-3179, hsa-miR-3180, hsa-miR-3180-3p, hsa-miR-3182, hsa-miR-3183, hsa-miR-3184-5p, hsa-miR-3187-5p, hsa-miR-3188, hsa-miR-3190-5p,
hsa-miR-3193, hsa-miR-3194-3p, hsa-miR-3196, hsa-miR-3198, hsa-miR-3199, hsa-miR-32-3p, hsa-miR-32-5p, hsa-miR-3202, hsa-miR-320a-3p, hsa-miR-320b, hsa-miR-320c, hsa-miR-320d, hsa-miR-323a-3p, hsa-miR-324-3p, hsa-miR-324-5p, hsa-miR-325, hsa-miR-328-5p, hsa-miR-329-3p, hsa-miR-329-5p, hsa-miR-330-3p, hsa-miR-330-5p, hsa-miR-331-3p, hsa-miR-335-3p, hsa-miR-335-5p, hsa-miR-337-3p,
hsa-miR-338-3p, hsa-miR-338-5p, hsa-miR-339-5p, hsa-miR-33a-3p, hsa-miR-33a-5p, hsa-miR-340-5p, hsa-miR-342-3p, hsa-miR-342-5p, hsa-miR-345-3p, hsa-miR-345-5p, hsa-miR-346, hsa-miR-34a-3p, hsa-miR-34a-5p, hsa-miR-34b-3p, hsa-miR-34b-5p, hsa-miR-34c-3p, hsa-miR-3529-3p, hsa-miR-3606-3p, hsa-miR-3606-5p, hsa-miR-3609, hsa-miR-361-5p, hsa-miR-3611, hsa-miR-3612, hsa-miR-3613-3p, hsa-miR-3614-5p,
hsa-miR-3616-5p, hsa-miR-3617-5p, hsa-miR-362-3p, hsa-miR-362-5p, hsa-miR-3620-3p, hsa-miR-363-3p, hsa-miR-3652, hsa-miR-3658, hsa-miR-365a-3p, hsa-miR-365a-5p, hsa-miR-365b-3p, hsa-miR-365b-5p, hsa-miR-3662, hsa-miR-3666, hsa-miR-3668, hsa-miR-367-3p, hsa-miR-367-5p, hsa-miR-3674, hsa-miR-3679-3p, hsa-miR-3680-3p, hsa-miR-3681-3p, hsa-miR-3685, hsa-miR-3686, hsa-miR-3689a-3p, hsa-miR-3689b-3p,
hsa-miR-3689c, hsa-miR-3689d, hsa-miR-369-3p, hsa-miR-3692-3p, hsa-miR-3713, hsa-miR-371a-5p, hsa-miR-371b-5p, hsa-miR-372-3p, hsa-miR-372-5p, hsa-miR-373-3p, hsa-miR-373-5p, hsa-miR-374a-5p, hsa-miR-374b-5p, hsa-miR-375-3p, hsa-miR-376c-3p, hsa-miR-377-3p, hsa-miR-377-5p, hsa-miR-378j, hsa-miR-379-3p, hsa-miR-380-3p, hsa-miR-381-3p, hsa-miR-381-5p, hsa-miR-382-3p, hsa-miR-383-3p, hsa-miR-384,
hsa-miR-3910, hsa-miR-3913-3p, hsa-miR-3913-5p, hsa-miR-3916, hsa-miR-3922-5p, hsa-miR-3926, hsa-miR-3929, hsa-miR-3934-5p, hsa-miR-3937, hsa-miR-3938, hsa-miR-3942-3p, hsa-miR-3943, hsa-miR-3975, hsa-miR-3977, hsa-miR-409-3p, hsa-miR-409-5p, hsa-miR-410-3p, hsa-miR-411-3p, hsa-miR-421, hsa-miR-423-5p, hsa-miR-424-5p, hsa-miR-425-3p, hsa-miR-425-5p, hsa-miR-4252, hsa-miR-4257,
hsa-miR-4258, hsa-miR-4259, hsa-miR-4260, hsa-miR-4264, hsa-miR-4266, hsa-miR-4268, hsa-miR-4269, hsa-miR-4270, hsa-miR-4271, hsa-miR-4272, hsa-miR-4273, hsa-miR-4276, hsa-miR-4279, hsa-miR-4280, hsa-miR-4282, hsa-miR-4284, hsa-miR-4285, hsa-miR-4286, hsa-miR-4287, hsa-miR-4288, hsa-miR-4289, hsa-miR-429, hsa-miR-4292, hsa-miR-4294, hsa-miR-4295,
hsa-miR-4301, hsa-miR-4302, hsa-miR-4306, hsa-miR-4307, hsa-miR-4309, hsa-miR-4311, hsa-miR-4316, hsa-miR-4319, hsa-miR-432-5p, hsa-miR-4324, hsa-miR-4328, hsa-miR-433-3p, hsa-miR-4418, hsa-miR-4421, hsa-miR-4423-5p, hsa-miR-4425, hsa-miR-4428, hsa-miR-4429, hsa-miR-4430, hsa-miR-4433a-3p, hsa-miR-4433b-3p, hsa-miR-4434, hsa-miR-4436b-5p, hsa-miR-4439, hsa-miR-4441,
hsa-miR-4446-3p, hsa-miR-4447, hsa-miR-4452, hsa-miR-4457, hsa-miR-4463, hsa-miR-4464, hsa-miR-4465, hsa-miR-4466, hsa-miR-4469, hsa-miR-4470, hsa-miR-4472, hsa-miR-4474-5p, hsa-miR-4477a, hsa-miR-4477b, hsa-miR-4478, hsa-miR-4480, hsa-miR-4481, hsa-miR-4482-5p, hsa-miR-4484, hsa-miR-4485-5p, hsa-miR-4486, hsa-miR-4487, hsa-miR-4488, hsa-miR-4495, hsa-miR-4499,
hsa-miR-449a, hsa-miR-449b-5p, hsa-miR-449c-5p, hsa-miR-4501, hsa-miR-4504, hsa-miR-4505, hsa-miR-4508, hsa-miR-4509, hsa-miR-450a-1-3p, hsa-miR-450b-5p, hsa-miR-4510, hsa-miR-4513, hsa-miR-4514, hsa-miR-4516, hsa-miR-4517, hsa-miR-4518, hsa-miR-4519, hsa-miR-4530, hsa-miR-4531, hsa-miR-4533, hsa-miR-4534, hsa-miR-4535, hsa-miR-4537, hsa-miR-454-3p, hsa-miR-454-5p,
hsa-miR-455-3p, hsa-miR-4635, hsa-miR-4638-5p, hsa-miR-4641, hsa-miR-4643, hsa-miR-4644, hsa-miR-4649-3p, hsa-miR-4649-5p, hsa-miR-4650-5p, hsa-miR-4651, hsa-miR-4659a-3p, hsa-miR-4659b-3p, hsa-miR-4660, hsa-miR-4661-3p, hsa-miR-4662a-5p, hsa-miR-4664-5p, hsa-miR-4666a-3p, hsa-miR-4667-5p, hsa-miR-4668-5p, hsa-miR-4680-3p, hsa-miR-4680-5p, hsa-miR-4682, hsa-miR-4683, hsa-miR-4684-5p, hsa-miR-4685-3p,
hsa-miR-4692, hsa-miR-4694-3p, hsa-miR-4695-5p, hsa-miR-4697-3p, hsa-miR-4697-5p, hsa-miR-4700-5p, hsa-miR-4704-5p, hsa-miR-4708-5p, hsa-miR-4709-3p, hsa-miR-4710, hsa-miR-4711-3p, hsa-miR-4713-5p, hsa-miR-4714-5p, hsa-miR-4715-3p, hsa-miR-4716-3p, hsa-miR-4717-3p, hsa-miR-4721, hsa-miR-4722-3p, hsa-miR-4722-5p, hsa-miR-4723-3p, hsa-miR-4723-5p, hsa-miR-4725-3p, hsa-miR-4725-5p, hsa-miR-4726-3p, hsa-miR-4728-5p,
hsa-miR-4729, hsa-miR-4731-5p, hsa-miR-4732-3p, hsa-miR-4732-5p, hsa-miR-4735-3p, hsa-miR-4736, hsa-miR-4737, hsa-miR-4738-3p, hsa-miR-4742-5p, hsa-miR-4745-5p, hsa-miR-4746-3p, hsa-miR-4747-5p, hsa-miR-4748, hsa-miR-4749-3p, hsa-miR-4750-3p, hsa-miR-4750-5p, hsa-miR-4753-3p, hsa-miR-4755-5p, hsa-miR-4761-3p, hsa-miR-4763-3p, hsa-miR-4765, hsa-miR-4766-5p, hsa-miR-4767, hsa-miR-4768-3p, hsa-miR-4770,
hsa-miR-4772-3p, hsa-miR-4776-3p, hsa-miR-4776-5p, hsa-miR-4777-3p, hsa-miR-4778-3p, hsa-miR-4779, hsa-miR-4781-3p, hsa-miR-4785, hsa-miR-4786-3p, hsa-miR-4786-5p, hsa-miR-4789-3p, hsa-miR-4789-5p, hsa-miR-4793-3p, hsa-miR-4795-5p, hsa-miR-4797-3p, hsa-miR-4797-5p, hsa-miR-4799-5p, hsa-miR-4802-5p, hsa-miR-483-3p, hsa-miR-483-5p, hsa-miR-484, hsa-miR-485-3p, hsa-miR-485-5p, hsa-miR-486-3p, hsa-miR-489-3p,
hsa-miR-491-5p, hsa-miR-492, hsa-miR-493-3p, hsa-miR-494-3p, hsa-miR-496, hsa-miR-497-3p, hsa-miR-498-5p, hsa-miR-499a-3p, hsa-miR-499a-5p, hsa-miR-499b-3p, hsa-miR-5003-3p, hsa-miR-5003-5p, hsa-miR-5006-3p, hsa-miR-500a-3p, hsa-miR-500a-5p, hsa-miR-500b-3p, hsa-miR-500b-5p, hsa-miR-501-5p, hsa-miR-5010-3p, hsa-miR-5011-5p, hsa-miR-502-5p, hsa-miR-503-3p, hsa-miR-504-3p, hsa-miR-504-5p, hsa-miR-505-3p,
hsa-miR-505-5p, hsa-miR-507, hsa-miR-508-5p, hsa-miR-5089-3p, hsa-miR-5089-5p, hsa-miR-509-3-5p, hsa-miR-509-3p, hsa-miR-509-5p, hsa-miR-5094, hsa-miR-510-5p, hsa-miR-511-5p, hsa-miR-512-3p, hsa-miR-513a-3p, hsa-miR-513a-5p, hsa-miR-513b-3p, hsa-miR-513b-5p, hsa-miR-513c-3p, hsa-miR-514a-3p, hsa-miR-514b-3p, hsa-miR-515-5p, hsa-miR-516a-3p, hsa-miR-516a-5p, hsa-miR-516b-3p, hsa-miR-517-5p, hsa-miR-5189-5p,
hsa-miR-518c-3p, hsa-miR-5192, hsa-miR-5193, hsa-miR-5196-3p, hsa-miR-5196-5p, hsa-miR-5197-3p, hsa-miR-5197-5p, hsa-miR-519a-3p, hsa-miR-519b-3p, hsa-miR-519c-3p, hsa-miR-519d-3p, hsa-miR-519e-5p, hsa-miR-520a-3p, hsa-miR-520b-3p, hsa-miR-520c-3p, hsa-miR-520d-3p, hsa-miR-520e-3p, hsa-miR-520f-3p, hsa-miR-520g-3p, hsa-miR-520h, hsa-miR-522-3p, hsa-miR-526b-3p, hsa-miR-526b-5p, hsa-miR-532-3p, hsa-miR-539-5p,
hsa-miR-541-3p, hsa-miR-542-3p, hsa-miR-542-5p, hsa-miR-543, hsa-miR-544a, hsa-miR-548a-3p, hsa-miR-548a-5p, hsa-miR-548aa, hsa-miR-548ab, hsa-miR-548ac, hsa-miR-548ad-5p, hsa-miR-548ae-3p, hsa-miR-548ae-5p, hsa-miR-548ah-3p, hsa-miR-548ah-5p, hsa-miR-548aj-3p, hsa-miR-548ak, hsa-miR-548am-3p, hsa-miR-548am-5p, hsa-miR-548an, hsa-miR-548ap-3p, hsa-miR-548ap-5p, hsa-miR-548aq-3p, hsa-miR-548aq-5p, hsa-miR-548ar-3p,
hsa-miR-548ar-5p, hsa-miR-548as-3p, hsa-miR-548as-5p, hsa-miR-548at-3p, hsa-miR-548at-5p, hsa-miR-548au-3p, hsa-miR-548au-5p, hsa-miR-548av-3p, hsa-miR-548av-5p, hsa-miR-548ay-3p, hsa-miR-548ay-5p, hsa-miR-548az-3p, hsa-miR-548az-5p, hsa-miR-548b-5p, hsa-miR-548bb-3p, hsa-miR-548bb-5p, hsa-miR-548c-3p, hsa-miR-548c-5p, hsa-miR-548d-3p, hsa-miR-548d-5p, hsa-miR-548e-3p, hsa-miR-548f-3p, hsa-miR-548h-3p, hsa-miR-548h-5p, hsa-miR-548i,
hsa-miR-548j-3p, hsa-miR-548j-5p, hsa-miR-548k, hsa-miR-548l, hsa-miR-548n, hsa-miR-548o-5p, hsa-miR-548s, hsa-miR-548t-3p, hsa-miR-548t-5p, hsa-miR-548w, hsa-miR-548x-3p, hsa-miR-548y, hsa-miR-548z, hsa-miR-550a-3p, hsa-miR-552-3p, hsa-miR-552-5p, hsa-miR-556-3p, hsa-miR-556-5p, hsa-miR-557, hsa-miR-5579-3p, hsa-miR-5579-5p, hsa-miR-558, hsa-miR-5580-3p, hsa-miR-5583-3p, hsa-miR-5586-3p,
hsa-miR-5587-3p, hsa-miR-5588-3p, hsa-miR-5589-5p, hsa-miR-559, hsa-miR-5591-3p, hsa-miR-561-3p, hsa-miR-5680, hsa-miR-5681b, hsa-miR-5682, hsa-miR-5683, hsa-miR-5691, hsa-miR-5692a, hsa-miR-5692b, hsa-miR-5692c, hsa-miR-5693, hsa-miR-5694, hsa-miR-5696, hsa-miR-5697, hsa-miR-5698, hsa-miR-5699-3p, hsa-miR-570-3p, hsa-miR-5700, hsa-miR-5702, hsa-miR-5703, hsa-miR-5707,
hsa-miR-571, hsa-miR-573, hsa-miR-576-3p, hsa-miR-5787, hsa-miR-579-3p, hsa-miR-582-5p, hsa-miR-583, hsa-miR-589-3p, hsa-miR-590-3p, hsa-miR-593-3p, hsa-miR-595, hsa-miR-601, hsa-miR-602, hsa-miR-604, hsa-miR-605-5p, hsa-miR-6073, hsa-miR-6074, hsa-miR-608, hsa-miR-6081, hsa-miR-6083, hsa-miR-6086, hsa-miR-6088, hsa-miR-6089, hsa-miR-609, hsa-miR-610,
hsa-miR-612, hsa-miR-6126, hsa-miR-6127, hsa-miR-6129, hsa-miR-6130, hsa-miR-6133, hsa-miR-6134, hsa-miR-615-3p, hsa-miR-616-5p, hsa-miR-617, hsa-miR-619-5p, hsa-miR-620, hsa-miR-622, hsa-miR-623, hsa-miR-624-3p, hsa-miR-625-3p, hsa-miR-625-5p, hsa-miR-628-3p, hsa-miR-628-5p, hsa-miR-630, hsa-miR-632, hsa-miR-636, hsa-miR-637, hsa-miR-638, hsa-miR-641,
hsa-miR-642b-5p, hsa-miR-646, hsa-miR-647, hsa-miR-648, hsa-miR-6499-3p, hsa-miR-650, hsa-miR-6500-3p, hsa-miR-6501-5p, hsa-miR-6502-3p, hsa-miR-6502-5p, hsa-miR-6504-3p, hsa-miR-6505-5p, hsa-miR-6506-5p, hsa-miR-6507-3p, hsa-miR-6507-5p, hsa-miR-6508-5p, hsa-miR-6509-3p, hsa-miR-651-3p, hsa-miR-6511a-5p, hsa-miR-6511b-5p, hsa-miR-6512-3p, hsa-miR-6512-5p, hsa-miR-6513-3p, hsa-miR-6513-5p, hsa-miR-6514-3p,
hsa-miR-6514-5p, hsa-miR-6515-3p, hsa-miR-6516-3p, hsa-miR-6516-5p, hsa-miR-652-3p, hsa-miR-653-3p, hsa-miR-653-5p, hsa-miR-654-5p, hsa-miR-655-5p, hsa-miR-656-3p, hsa-miR-658, hsa-miR-660-3p, hsa-miR-661, hsa-miR-663a, hsa-miR-664b-3p, hsa-miR-665, hsa-miR-670-5p, hsa-miR-671-5p, hsa-miR-6715b-3p, hsa-miR-6715b-5p, hsa-miR-6720-5p, hsa-miR-6722-3p, hsa-miR-6727-3p, hsa-miR-6728-3p, hsa-miR-6729-3p,
hsa-miR-6729-5p, hsa-miR-6731-3p, hsa-miR-6731-5p, hsa-miR-6732-3p, hsa-miR-6733-5p, hsa-miR-6734-5p, hsa-miR-6736-3p, hsa-miR-6737-5p, hsa-miR-6739-3p, hsa-miR-6739-5p, hsa-miR-6741-3p, hsa-miR-6742-3p, hsa-miR-6746-5p, hsa-miR-6747-5p, hsa-miR-6749-3p, hsa-miR-675-5p, hsa-miR-6750-3p, hsa-miR-6751-5p, hsa-miR-6752-3p, hsa-miR-6752-5p, hsa-miR-6754-5p, hsa-miR-6755-5p, hsa-miR-6756-5p, hsa-miR-6758-3p, hsa-miR-6758-5p,
hsa-miR-6760-5p, hsa-miR-6763-5p, hsa-miR-6764-5p, hsa-miR-6766-5p, hsa-miR-6768-3p, hsa-miR-6768-5p, hsa-miR-6769a-5p, hsa-miR-6769b-3p, hsa-miR-6769b-5p, hsa-miR-6770-5p, hsa-miR-6771-3p, hsa-miR-6773-3p, hsa-miR-6777-5p, hsa-miR-6778-3p, hsa-miR-6778-5p, hsa-miR-6779-5p, hsa-miR-6780a-5p, hsa-miR-6780b-5p, hsa-miR-6783-5p, hsa-miR-6784-3p, hsa-miR-6785-5p, hsa-miR-6787-3p, hsa-miR-6787-5p, hsa-miR-6788-5p, hsa-miR-6791-5p,
hsa-miR-6794-5p, hsa-miR-6795-5p, hsa-miR-6797-5p, hsa-miR-6799-5p, hsa-miR-6801-3p, hsa-miR-6803-5p, hsa-miR-6804-5p, hsa-miR-6805-3p, hsa-miR-6805-5p, hsa-miR-6806-5p, hsa-miR-6807-3p, hsa-miR-6807-5p, hsa-miR-6808-3p, hsa-miR-6808-5p, hsa-miR-6809-3p, hsa-miR-6810-3p, hsa-miR-6811-5p, hsa-miR-6812-3p, hsa-miR-6812-5p, hsa-miR-6814-5p, hsa-miR-6815-3p, hsa-miR-6816-5p, hsa-miR-6817-3p, hsa-miR-6818-3p, hsa-miR-6819-5p,
hsa-miR-6825-5p, hsa-miR-6829-5p, hsa-miR-6830-3p, hsa-miR-6832-3p, hsa-miR-6832-5p, hsa-miR-6834-5p, hsa-miR-6835-3p, hsa-miR-6835-5p, hsa-miR-6839-5p, hsa-miR-6840-3p, hsa-miR-6841-3p, hsa-miR-6842-3p, hsa-miR-6842-5p, hsa-miR-6844, hsa-miR-6847-5p, hsa-miR-6849-3p, hsa-miR-6851-5p, hsa-miR-6855-3p, hsa-miR-6856-3p, hsa-miR-6856-5p, hsa-miR-6857-3p, hsa-miR-6859-5p, hsa-miR-6860, hsa-miR-6861-5p, hsa-miR-6862-3p,
hsa-miR-6864-5p, hsa-miR-6865-3p, hsa-miR-6867-3p, hsa-miR-6870-5p, hsa-miR-6871-3p, hsa-miR-6872-3p, hsa-miR-6873-3p, hsa-miR-6875-3p, hsa-miR-6875-5p, hsa-miR-6878-5p, hsa-miR-6879-3p, hsa-miR-6880-5p, hsa-miR-6881-3p, hsa-miR-6882-5p, hsa-miR-6883-3p, hsa-miR-6883-5p, hsa-miR-6884-5p, hsa-miR-6885-3p, hsa-miR-6885-5p, hsa-miR-6887-5p, hsa-miR-6888-3p, hsa-miR-6888-5p, hsa-miR-6889-5p, hsa-miR-6890-3p, hsa-miR-6891-5p,
hsa-miR-6893-5p, hsa-miR-6894-3p, hsa-miR-6895-3p, hsa-miR-7-5p, hsa-miR-708-5p, hsa-miR-7106-3p, hsa-miR-7106-5p, hsa-miR-7108-3p, hsa-miR-7109-5p, hsa-miR-711, hsa-miR-7110-3p, hsa-miR-7110-5p, hsa-miR-7111-5p, hsa-miR-7113-3p, hsa-miR-7114-3p, hsa-miR-7150, hsa-miR-7151-3p, hsa-miR-7155-5p, hsa-miR-7156-5p, hsa-miR-7158-5p, hsa-miR-7160-5p, hsa-miR-7162-3p, hsa-miR-7162-5p, hsa-miR-744-3p, hsa-miR-744-5p,
hsa-miR-758-3p, hsa-miR-759, hsa-miR-765, hsa-miR-766-3p, hsa-miR-766-5p, hsa-miR-767-5p, hsa-miR-769-5p, hsa-miR-770-5p, hsa-miR-7703, hsa-miR-7843-3p, hsa-miR-7846-3p, hsa-miR-7850-5p, hsa-miR-7854-3p, hsa-miR-7855-5p, hsa-miR-7977, hsa-miR-802, hsa-miR-8052, hsa-miR-8054, hsa-miR-8055, hsa-miR-8064, hsa-miR-8066, hsa-miR-8067, hsa-miR-8071, hsa-miR-8079, hsa-miR-8082,
hsa-miR-8085, hsa-miR-8087, hsa-miR-8089, hsa-miR-8485, hsa-miR-873-5p, hsa-miR-874-3p, hsa-miR-876-5p, hsa-miR-877-3p, hsa-miR-877-5p, hsa-miR-887-5p, hsa-miR-888-5p, hsa-miR-889-3p, hsa-miR-890, hsa-miR-891b, hsa-miR-892b, hsa-miR-892c-5p, hsa-miR-9-5p, hsa-miR-921, hsa-miR-92a-1-5p, hsa-miR-92a-2-5p, hsa-miR-92a-3p, hsa-miR-92b-3p, hsa-miR-93-3p, hsa-miR-93-5p, hsa-miR-935,
hsa-miR-937-5p, hsa-miR-939-3p, hsa-miR-939-5p, hsa-miR-940, hsa-miR-942-5p, hsa-miR-944, hsa-miR-95-5p, hsa-miR-9500, hsa-miR-96-5p, hsa-miR-98-3p, hsa-miR-98-5p, hsa-miR-99a-5p, hsa-miR-99b-3p
